Organism: Saccharomyces cerevisiae
Source: YeastEnrichr library GO Biological Process 2018
Set type: genes annotated to a Gene Ontology biological process

Genes (15):
BNA1, DFR1, FSH1, FSH2, FSH3, FUM1, KGD1, KGD2, KGD4, LPD1, LSC1, MAE1, MDH2, NIT3, SDH7

Gene set: dicarboxylic acid metabolic process (GO:0043648)
